Disease: osteoporosis-pseudoglioma syndrome
Species: Xenopus laevis
Database: Alliance of Genome Resources disease annotations
Description: A syndrome characterized by congenital or infancy-onset blindness, very low bone mass, decreased trabecular bone volume, severe juvenile-onset osteoporosis and spontaneous fractures, pseudoglioma, microphthalmia that has material basis in homozygous or compound heterozygous mutation in the LRP5 gene on chromosome 11q13.
Identifier: DOID:0060849
Synonyms: ocular form of osteogenesis imperfecta; OPPG; OPS; osteogenesis imperfecta, ocular form; osteoporosis with pseudoglioma; pseudoglioma with bone fragility
Parent terms: is a autosomal recessive disease; is a osteogenesis imperfecta; is a syndrome
Evidence codes: IEA electronic annotation

Associated genes (1):
- lrp5.L (LDL receptor related protein 5 L homeolog): implicated via orthology, IEA based on LRP5 (Hsa)
